microRNA set: organelle inner membrane (GO:0019866)
Species: Homo sapiens
Database: miEAA, GO Annotations indirect mature

microRNAs (1):
hsa-miR-124-3p
